positive regulation of mitotic metaphase/anaphase transition
Saccharomyces cerevisiae S288C, Gene Ontology annotations

Any process that activates or increases the frequency, rate or extent of the cell cycle process in which a cell progresses from metaphase to anaphase during mitosis, triggered by the activation of the anaphase promoting complex by Cdc20/Sleepy homolog which results in the degradation of Securin.

Identifier: GO:0045842
Synonyms: up regulation of mitotic metaphase/anaphase transition; up-regulation of mitotic metaphase/anaphase transition; upregulation of mitotic metaphase/anaphase transition
Parent terms: is a regulation of mitotic metaphase/anaphase transition; is a positive regulation of mitotic nuclear division; is a positive regulation of mitotic sister chromatid separation; is a positive regulation of mitotic cell cycle phase transition; is a positive regulation of metaphase/anaphase transition of cell cycle
Regulates: positively regulates metaphase/anaphase transition of mitotic cell cycle
Child terms with annotated genes: negative regulation of mitotic spindle assembly checkpoint signaling (3)
Aspect: biological process
Evidence codes: IBA biological aspect of ancestor; IMP mutant phenotype

Genes annotated directly (2):
- CDC20 (ubiquitin-protein transferase activating protein CDC20): involved in, IMP PMID:10647015
- CDH1 (Cdh1p): involved in, IMP PMID:9831566

Genes annotated directly: involved in, IBA (4):
- APC11 (anaphase promoting complex subunit 11)
- APC5 (anaphase promoting complex subunit 5)
- CDC16 (anaphase promoting complex subunit CDC16)
- CDC23 (anaphase promoting complex subunit CDC23)

Further genes annotated to more specific terms (2):
FIN1, MND2
